Organism: Homo sapiens
Source: Enrichr library Virus-Host PPI P-HIPSTer 2020
Set type: human proteins that interact, or are predicted to interact, with a virus or viral protein
Resource: http://phipster.org/

Genes (24):
- STAT3 (signal transducer and activator of transcription 3)
- STAT1 (signal transducer and activator of transcription 1)
- SRC (SRC proto-oncogene, non-receptor tyrosine kinase)
- RB1 (RB transcriptional corepressor 1)
- ESR1 (estrogen receptor 1)
- ATM (ATM serine/threonine kinase)
- NPM1 (nucleophosmin 1)
- YWHAG (tyrosine 3-monooxygenase/tryptophan 5-monooxygenase activation protein gamma)
- YWHAE (tyrosine 3-monooxygenase/tryptophan 5-monooxygenase activation protein epsilon)
- RBL1 (RB transcriptional corepressor like 1)
- NDUFA9 (NADH:ubiquinone oxidoreductase subunit A9)
- VHL (von Hippel-Lindau tumor suppressor)
- YWHAQ (tyrosine 3-monooxygenase/tryptophan 5-monooxygenase activation protein theta)
- SFN (stratifin)
- CD8A (CD8 subunit alpha)
- AP2A1 (adaptor related protein complex 2 subunit alpha 1)
- YWHAH (tyrosine 3-monooxygenase/tryptophan 5-monooxygenase activation protein eta)
- BRCA1 (BRCA1 DNA repair associated)
- GRB2 (growth factor receptor bound protein 2)
- MDM2 (MDM2 proto-oncogene)
- BAG3 (BAG cochaperone 3)
- YWHAB (tyrosine 3-monooxygenase/tryptophan 5-monooxygenase activation protein beta)
- ITGA4 (integrin subunit alpha 4)
- YWHAZ (tyrosine 3-monooxygenase/tryptophan 5-monooxygenase activation protein zeta)

Gene list: Vesicular stomatitis Indiana virus polymerase (L protein)
